Disease: Hypovolemia
Species: Homo sapiens
Database: Rat Genome Database disease ontology annotations
Description: An abnormally low volume of blood circulating through the body. It may result in hypovolemic shock (see SHOCK).
Identifier: DOID:9000332
Synonyms: Hypovolemias; Hypovolemic; Hypovolemics
Parent terms: is a Pathologic Processes
Evidence codes: IAGP association of genotype and phenotype; ISO sequence orthology

Genes annotated directly (4):
- CDKN1A (cyclin dependent kinase inhibitor 1A): ISO PMID:10451498
- CFTR (CF transmembrane conductance regulator): IAGP from ClinVar PMID:10639207; IAGP from ClinVar PMID:11280952
- GABRG2 (gamma-aminobutyric acid type A receptor subunit gamma2): IAGP from ClinVar PMID:25741868
- NTS (neurotensin): ISO PMID:7721997
